PMC10215584__F5
Homo sapiens, Harmonizome dataset PFOCR Pathway Figure Associations 2024

PPI network analysis according to STRING database and KEGG pathway enriched in DEPs in the groups of (A) MRC vs (Pathway Figure Optical Character Recognition, )

Study: PMC10215584
Link: https://pfocr.wikipathways.org/figures/PMC10215584__F5.html
Set type: pathway
Association: protein-pathway associations extracted from figures in published literature
Measurement: association by literature curation

Genes (15):
ACAA2, AKT2, COL3A1, GALNS, HMGCL, HMGCS2, HMOX2, LAMA4, MANBA, MRO, PLIN4, PRKCB, SLC26A3, THRB, TPM2
